Disease: Urinary Incontinence
Species: Rattus norvegicus
Database: Rat Genome Database disease ontology annotations
Description: Involuntary loss of URINE, such as leaking of urine. It is a symptom of various underlying pathological processes. Major types of incontinence include URINARY URGE INCONTINENCE and URINARY STRESS INCONTINENCE.
Identifier: DOID:9006880
Parent terms: is a Urination Disorders; is a Lower Urinary Tract Symptoms
Child terms with annotated genes: Urinary Incontinence, Stress (3)
Evidence codes: IEP expression pattern; IMP mutant phenotype; ISO sequence orthology

Genes annotated directly (35):
- Dars1 (aspartyl-tRNA synthetase 1): ISO from ClinVar PMID:28492532
- Ptch1 (patched 1): ISO from ClinVar PMID:16301862
- Pura (purine rich element binding protein A): ISO from ClinVar PMID:25741868
- Cdh23 (cadherin-related 23): ISO from ClinVar PMID:25741868
- Fa2h (fatty acid 2-hydroxylase): ISO from ClinVar PMID:25741868
- Cp (ceruloplasmin): ISO from ClinVar PMID:16629161
- Gbe1 (1,4-alpha-glucan branching enzyme 1): ISO from ClinVar PMID:14755501
- Adra1a (adrenoceptor alpha 1A): IMP PMID:16890732
- Mapk1 (mitogen activated protein kinase 1): IEP PMID:22950999
- Brsk2 (BR serine/threonine kinase 2): ISO from ClinVar PMID:25741868
- Polr3b (RNA polymerase III subunit B): ISO from ClinVar PMID:25339210
- Mboat7 (membrane bound acylglycerophosphatidylinositol O-acyltransferase MBOAT7): ISO from ClinVar PMID:25741868
- Npc1 (NPC intracellular cholesterol transporter 1): ISO from ClinVar PMID:10521290
- Slc12a6 (solute carrier family 12, member 6): ISO from ClinVar PMID:25741868
- Csf1r (colony stimulating factor 1 receptor): ISO from ClinVar PMID:25741868
- Grin1 (glutamate ionotropic receptor NMDA type subunit 1): ISO from ClinVar PMID:28492532
- Ddc (dopa decarboxylase): ISO from ClinVar PMID:25001633
- Afg2a (AAA ATPase AFG2A): ISO from ClinVar PMID:25741868
- Trrap (transformation/transcription domain-associated protein): ISO from ClinVar PMID:25741868
- Lama2 (laminin subunit alpha 2): ISO from ClinVar PMID:25741868
- Trpv4 (transient receptor potential cation channel, subfamily V, member 4): ISO from ClinVar PMID:15152081
- Cpt2 (carnitine palmitoyltransferase 2): ISO from ClinVar PMID:10090476
- Chd2 (chromodomain helicase DNA binding protein 2): ISO from ClinVar PMID:25384982
- Scn8a (sodium voltage-gated channel alpha subunit 8): ISO from ClinVar PMID:25741868
- Spg11 (SPG11 vesicle trafficking associated, spatacsin): ISO from ClinVar PMID:19194956
- Depdc5 (DEP domain containing 5, GATOR1 subcomplex subunit): ISO from ClinVar PMID:23542697
- Pigt (phosphatidylinositol glycan anchor biosynthesis, class T): ISO from ClinVar PMID:25741868
- Rere (arginine-glutamic acid dipeptide repeats): ISO from ClinVar PMID:25741868
- Ano10 (anoctamin 10): ISO from ClinVar PMID:25741868
- Pak3 (p21 (RAC1) activated kinase 3): ISO from ClinVar PMID:25741868
- Htr2a (5-hydroxytryptamine receptor 2A): ISO PMID:17713649
- Sptlc1 (serine palmitoyltransferase, long chain base subunit 1): ISO from ClinVar PMID:11242114
- Plcg2 (phospholipase C, gamma 2): ISO from ClinVar PMID:25741868
- Gatad2b (GATA zinc finger domain containing 2B): ISO from ClinVar PMID:25741868
- Vcp (valosin-containing protein): ISO from ClinVar PMID:28492532

Genes annotated directly: ISO from ClinVar (7):
- Rpl10 (ribosomal protein L10)
- Cic (capicua transcriptional repressor)
- Gys2 (glycogen synthase 2)
- Med13l (mediator complex subunit 13L)
- Aspm (assembly factor for spindle microtubules)
- Eif2s3 (eukaryotic translation initiation factor 2 subunit gamma)
- Trappc9 (trafficking protein particle complex subunit 9)

Further genes annotated to more specific terms (3):
Eln, Loxl1, Rgs2
